Organism: Homo sapiens
Source: KEA3, KinomeScan library
Content: kinases bound by a drug in KINOMEscan assays

Kinases bound (210):
ULK3, FLT4, NTRK3, MAP3K11, YES1, RIOK3, AURKC, MAP4K4, TEC, TTK, EPHA3, PKN1, RIPK1, M3K2, ULK1, ANKK1, MINK1, NEK11, KPCD1, EPHA7, M4K1, RAF1, MAP4K2, ERBB2, BMPR2,
STK24, SGK3, RET, RPS6KA6, FRK, DDR1, PAK3, KIT, STK10, MAP3K20, MST1, VGFR1, MERTK, MP2K7, LIMK2, CSNK1D, MAP3K19, MAP4K5, STK38L, EPHA4, FYN, RPS6KA5, EPHA1, BMP2K, EIF2AK4,
MKNK2, EPHB4, TGFBR2, RIPK2, FES, AKT2, RIOK1, NEK5, CDKL2, MUSK, HIPK2, SIK2, SYK, TEK, M3K12, EPHB2, BTK, SRPK1, JAK3, TNNI3K, CDK7, M3K13, MET, EGFR, VGFR2,
MK09, TNK1, ITK, MYO3A, MAPK8, PGFRA, FER, KPCD, STK17B, PTK6, EPHA2, EPHA8, PGFRB, TXK, STK17A, MAP3K10, TYK2, MYLK4, MYO3B, CDK11B, KC1G2, PFCDPK1, NTRK1, GRK4, IRAK4,
CDK8, NTRK2, JAK1, STK3, MAP3K9, PTK2B, LATS1, RPS6KA2, KPCD2, PKN2, CSNK1G3, NLK, TNK2, STK36, CSNK1E, ABL2, GAK, MAPK10, AXL, RPS6KA4, CSK, PIP5K1A, PRP4K, HUNK, STK11,
SRMS, MK11, MK14, RPS6KA1, CAMK1, RPS6KA3, SIK1, FGFR1, CDK11A, CDK15, EPHB1, HIPK3, CHEK1, EPHB3, LYN, TNIK, SRPK3, ULK2, EPHA6, LIMK1, MK12, LCK, EPHB6, STK26, RIOK2,
BLK, LRRK2, FLT3, AAK1, MYLK2, DDR2, AURKB, MAP3K7, MARK3, KPCT, TAOK3, CDKL3, TAOK2, SRPK2, MELK, PIP4K2B, FGFR3, ROCK1, M4K3, IKBKB, ROCK2, STK33, SRC, IRAK1, TAOK1,
M3K5, FGFR2, NEK4, CDC42BPG, TIE1, RPS6KB1, BRAF, DCLK3, CHUK, CLK1, SLK, JAK2, DYRK1B, STK35, ERBB4, DSTYK, TESK1, BMX, WEE2, MK13, ABL1, MP2K5, HIPK4, MAP3K3, CIT,
HCK, AMPK, FGR, NEK9, CSF1R, EPHA5, CDK19, SBK3, CDC42BPA, FGFR4

Set: HG-6-64-01
